# proplastid

Organism: Arabidopsis thaliana
Source: Gene Ontology annotations
Aspect: cellular component
Evidence codes: IBA biological aspect of ancestor; IDA direct assay

The precursor of other plastids.

Genes annotated directly (1):
- PAC (pale cress protein (PAC)): is active in, IBA | located in, IDA PMID:10350211

Identifier: GO:0009537
Parent terms: is a plastid
